combined oxidative phosphorylation deficiency 8
Caenorhabditis elegans, Alliance of Genome Resources disease annotations

A combined oxidative phosphorylation deficiency characterized by lethal infantile hypertrophic cardiomyopathy and in some cases subtle skeletal muscle and brain involvement that has material basis in homozygous or compound heterozygous mutation in the AARS2 gene on chromosome 6p21.1.

Identifier: DOID:0111479
Synonyms: COMBINED OXIDATIVE PHOSPHORYLATION DEFECT TYPE 8; COXPD8; fatal infantile mitochondrial cardiomyopathy; hypertrophic mitochondrial cardiomyopathy, fatal infantile
Parent terms: is a autosomal recessive disease; is a combined oxidative phosphorylation deficiency
Evidence codes: IEA electronic annotation

Associated genes (1):
- aars-1 (Alanine--tRNA ligase, mitochondrial): implicated via orthology, IEA based on AARS2 (Hsa)
